Set: Pericyte cell - Large Intestine
Species: Homo sapiens
Database: Enrichr library HuBMAP ASCTplusB augmented 2022
Set type: marker genes of a cell type
Resource: https://hubmapconsortium.github.io/ccf-asct-reporter/

Genes (103):
RP11-287J9.1, RP11-284L19.1, CD34, RP11-291L22.9, RP11-288D15.1, RP11-285M22.2, RP11-289K10.1, RP11-294C11.11, RP11-290D2.5, RP11-270C12.3, RP11-284B18.3, RP11-291L19.1, RP11-286H14.1, RP11-272L13.2, RP11-291H24.1, RP11-294C11.3, RP11-270F18.2, RP11-292K15.1, RP11-290I21.2, RP11-290L7.5, RP11-274E6.1, RP11-272L13.4, RP11-288C17.1, RP11-281O15.7, RP11-287D1.3,
RP11-270M14.1, RP11-294C11.10, RP11-293G6__B.8, RP11-274E7.2, RP11-290L1.6, RP11-272M24.2, RP11-284H12.1, RP11-272G22.2, RP11-288G3.3, RP11-274B21.12, RP11-286B5.1, RP11-273P3.1, RP11-293D9.2, RP11-285A15.1, RP11-293B7.1, RP11-288G3.4, RP11-274B21.1, RP11-294C11.1, RP11-292K15.2, RP11-271K11.5, RP11-286H14.4, RP11-290L1.4, RP11-289E15.1, RP11-270L13.1, RP11-289I10.3,
RP11-283C24.2, RP11-293K19.1, RP11-281O15.2, RP11-289A15.1, RP11-274B21.13, RP11-290H9.2, RP11-28P17.3, RP11-281P11.1, RP11-292B8.2, RP11-286H14.2, RP11-274B21.5, RP11-274J15.2, RP11-274B21.2, RP11-271C24.3, KIT, RP11-274B18.3, RP11-271K11.6, RP11-293A21.2, RP11-289I10.2, RP11-290O12.1, RP11-291O7.1, RP11-290L7.3, RP11-274B21.3, RP11-286N22.8, RP11-293F5.8,
RP11-270B14.1, RP11-281B1.2, RP11-293B20.2, RP11-272J7.6, PDGFRB, RP11-290P14.2, RP11-272G22.1, RP11-293I14.2, RP11-292I17.1, RP11-274B21.4, RP11-271K11.1, RP11-272P10.3, RP11-288K12.1, RP11-282M16.1, RP11-288E14.2, RP11-288H12.3, RP11-281J9.1, RP11-281H11.2, RP11-28O3.1, RP11-288C17.3, RP11-282M24.1, RP11-28B23.1, RP11-272G22.3, RP11-291C6.1, RP11-274E7.1,
RP11-287F9.1, RP11-290L1.7, RP11-281O15.5
